# dental alveolus

Organism: Mus musculus
Source: Alliance of Genome Resources curated wild-type expression
Aspect: anatomical structure

Genes expressed here (5):
- Cmklr1 (chemerin chemokine-like receptor 1): (TS27, immunohistochemistry) PMID:23053848
- Runx2 (runt related transcription factor 2): (TS27, immunohistochemistry) PMID:23053848
- Phospho1 (phosphatase, orphan 1): (TS28, immunohistochemistry) PMID:23694930
- Alpl (alkaline phosphatase, liver/bone/kidney): (TS28, immunohistochemistry) PMID:23694930
- Klf10 (Kruppel-like transcription factor 10): (TS28, immunohistochemistry) PMID:26310138

Identifier: EMAPA:38087
Parent terms: part of alveolar process
